# Familial Thoracic Aortic Aneurysm 8

Organism: Homo sapiens
Source: Rat Genome Database disease ontology annotations
Evidence codes: IAGP association of genotype and phenotype

Genes annotated directly (1):
- PRKG1 (protein kinase cGMP-dependent 1): IAGP from ClinVar; IAGP from OMIM; IAGP from ClinVar PMID:16199547; 6 more

Identifier: DOID:9003536
Synonyms: AAT8; PRKG1-related condition
Parent terms: is a thoracic aortic aneurysm
